# hydrogen peroxide catabolic process (GO:0042744)

Organism: Drosophila melanogaster
Source: FlyEnrichr library GO Biological Process 2018
Set type: genes annotated to a Gene Ontology biological process

Genes (11):
Prx6c Cat Prx5 Prx2 CG12896 Prx3 Prx4 CatB Prx6b Prx6a Prx1
